polyamine transmembrane transporter activity
Drosophila melanogaster, Gene Ontology annotations

Enables the transfer of polyamines, organic compounds containing two or more amino groups, from one side of a membrane to the other.

Identifier: GO:0015203
Parent terms: is a transmembrane transporter activity
Aspect: molecular function
Evidence codes: IBA biological aspect of ancestor

Genes annotated directly (1):
- anne (anne boleyn): enables, IBA
